Organism: Caenorhabditis elegans
Source: Alliance of Genome Resources disease annotations
Evidence codes: IEA electronic annotation

Associated genes (1):
- rps-29 (Small ribosomal subunit protein uS14): implicated via orthology, IEA based on RPS29 (Hsa)

Disease: Diamond-Blackfan anemia 13
A Diamond-Blackfan anemia that has material basis in heterozygous mutation in the RPS29 gene on chromosome 14q21.3.
Identifier: DOID:0111889
Synonyms: DBA13; RPS29-related condition; RPS29-related Diamond-Blackfan anemia
Parent terms: is a autosomal dominant disease; is a Diamond-Blackfan anemia
